# YY2 (YY2 transcription factor)

Organism: Homo sapiens
Source: ChEA3 tissue library, fibroblast
Content: genes co-expressed with the factor in samples of this tissue

Co-expressed genes (300):
TMEM233, AMMECR1L, TMEM273, RPS4XP3, RP11-112J1.1, ZNF536, TARM1, RP11-34P1.1, AP000357.4, ADAM29, MUC5B, ATG4A, ZC3H8, RP3-481F12.1, WNT7B, RP11-221H10.1, RP11-587P21.1, CNOT6, A1CF, PLA2G10, RP11-384B12.2, UBE2M, RP11-526K21.2, MTND5P24, RP11-435I10.4,
ANKFN1, PLA2G5, CYB5R5, HMGB1P8, ALG3, GOLGA8G, RP11-686D22.7, HMGN2P34, RIMKLA, ZNF605, CALCB, NIP7, CABP4, MPHOSPH10, RP11-74D7.1, FUT2BP, USP3, GPAT3, TAF1, SPOP, AGBL3, GOT1, PAPOLB, MPPE1, CASP9,
MTND4LP1, RPL39P40, RP13-685P2.8, VWA8P1, PDE4C, RP11-552E4.3, FYTTD1, WNK4, TGM3, EIF5A2, MTND5P29, STK3, POMGNT2, WBP4, CNN3P1, GTF2IP11, RASD2, MYCBPAP, TERB1, POLE3, GOSR2, CRYZP1, MTCYBP4, HAP1, POLD4,
COX15, KCNJ14, INO80B, FANCD2OS, C22orf39, ARGFXP2, CTC-559E9.6, PPP2R2A, CFAP74, C1orf159, ZNF736P9Y, RP5-1158E12.2, CLGN, SDHAP1, CIAO3, SMIM10L1, RP11-291O7.1, KRT42P, PAQR7, MSS51, RPL15P2, FPR1, AC007040.11, C1orf94, RP11-133K1.1,
RP11-153I24.5, SRIP2, AC005086.1, AL691477.1, RP11-111H13.1, GPATCH4, CYB5AP4, SLC26A8, CCDC200, PIGC, AC019181.3, RP11-123K3.4, SLC35B1, ZNF701, RP13-130D24.1, ERMN, COX11P1, ITK, OR2B2, ERV3-1, ZNF157, AKR1D1, AC090154.1, LIMCH1, RP11-58A11.2,
RP11-819M15.2, RP11-444E17.6, CSF3R, XRRA1, NECTIN4-AS1, RP11-74C1.2, ZNF7, MRPL47, TMEM62, CHRNA10, POLR3E, C18orf54, KCTD19, LUC7L, DNAAF4, CYP3A43, CSAD, AC131263.1, BORCS7, ZNF433, EIF1AXP1, CCDC149, MTIF3, KCNJ10, RPL9P3,
ZNF37BP, GTPBP4, CCNB3P1, GINS3, CTB-159G17.3, RINT1, FCN1, AC069542.1, ZFYVE19, TMCO4, SMARCD3, CSTF1, RP11-15G8.1, BNIP3P37, HMGB1P5, ACOT7, AHI1, ZNF396, BDP1, RPS27A, TMEM156, RPL10AP6, VTI1A, RP11-959I15.1, TCEAL4,
OR10AA1P, RP11-3K24.3, DUXA, RP13-580B18.1, AC133551.1, LIMS3, CLPS, TTC22, TP53TG3F, RPSAP20, CABLES2, CYP7A1, WFDC8, FBXO24, AC012454.4, E2F6P1, HSH2D, SPATA31C1, APOC4, ZNF559-ZNF177, CYCSP32, PRKAG2, RP11-330M2.4, LRP5L, TEN1-CDK3,
EOLA2, BAG5, ZNF602P, TYW5, FTLP6, S100A5, MTND2P9, CCDC162P, HMGB1P20, NMT2, CTD-2521M24.4, SRMP2, CCDC9B, AOAH, MRPS9, PPHLN1, FRMPD1, PAFAH2, AC005086.2, MYNN, GABPB2, PELO, TRIM32, MT1F, AMY2B,
LARP4B, FBXL8, DDX56, AC004824.1, AC004824.2, ACADL, TMEM145, RP11-1007J8.1, RP11-90H3.2, RP11-95P9.1, SKA1, WI2-89927D4.1, FBXO40, TTC8, SLC35E4, OSBPL9P1, OFCC1, HSCB, GLIS1, TMEM236, RP11-15B24.3, MRTO4, FAH, MORN3, POP4,
AC008759.1, TMA16P2, LRRCC1, LILRA4, AL353898.1, IGHVII-30-43, AC007347.1, AC092628.3, UBOX5, SREK1, RP11-700P18.2, RUNDC1, FOXP3, TSEN15, RFXAP, HDDC3, WDR13, ZNF44, PLD4, NANP, SFR1, CTD-2583A14.11, AURKA, LRRFIP1, RP11-124L9.2,
DNAH3, RP11-331G2.6, SLC13A5, AL354828.2, INTS3, RP11-172F4.2, MUC17, TMBIM4, DUOX1, COX7CP1, XIAP, PRAM1, RP11-552F3.12, CHTOP, CTD-2026D20.3, SNRNP27, ATG10, CATSPERT, YJEFN3, VPS26AP1, CENPW, PSMC5, BCAS4, MRPL50, CMSS1
